# IRX6 (iroquois homeobox 6)

Organism: Homo sapiens
Source: ChEA3 tissue library, retina
Content: genes co-expressed with the factor in samples of this tissue

Co-expressed genes (300):
CELF6, GNGT2, TAFA4, PSIP1, RP11-379K17.5, TBX10, TRAPPC13P1, PIK3R1, B3GAT2, TKTL1, CBFA2T3, RP11-540B6.3, CCKBR, ARL5C, PRKAR2B, NPS, LL22NC03-24A12.9, FAM219B, ODAD4, RAD1P2, STAT4, LAG3, ISOC1, AC072052.7, RFPL3S,
AC005017.2, ZNF326, MATCAP1, BRINP2, PPP1R21, CDHR1, GSE1, LEMD1, PPP1R3E, AC005777.3, ZNF488, SCG3, LHX4, H3-3B, FGF17, SLC26A10P, CNGA3, RP4-669P10.19, TCAF1, RPGR, SPATA46, RP11-540B6.2, VEZF1, RHOT1, ZNF30,
CTC-523E23.9, NLK, RP11-96L14.8, AC000041.8, SCN3B, DNALI1, EGFLAM, LMAN1L, PDC, HMGN1, DNAAF9, CPT1B, ZNF821, RBM6, TSNAXIP1, RP4-801G22.2, DTX3, NREP, CELF3, CCDC181, GS1-304P7.1, RP11-724O16.1, LYSMD4, KCTD6, TMEM35A,
CECR2, SVOP, DCAF8, PHC1, SEZ6L, NALF2, GNB3, ASH2LP1, LRRC37B, CHRNB4, COX20, RP11-168A11.4, C7orf33, AC005033.6, RP11-760D2.12, CEP95, DDHD2, TMEM121B, AC115617.2, SYNDIG1, IGDCC4, TCP10L3, SMC3, CDADC1, NINL,
EML1, SUPT7L, TRIP4, PIERCE2, PDE6H, RICTOR, GNAL, TRIM44, CH17-258A22.4, TERF2IP, FXYD7, ARHGEF25, CADM1, ANKRD33B, RCBTB1, VDAC3P1, SEMA6D, RXRG, ARMCX1, DRC1, RBBP6, ZACN, ZSCAN26, GDAP1, ACTL6B,
CSRNP2, CYP2D6, PRPSAP2, ZNF23, RALGPS2, EPS8, HMGB3P13, CYCSP45, CH17-472G23.4, ANP32A, ZNF251, OTC, KLHDC2, ARMH3, RAB2B, PRICKLE2, TMEM132E, CDCA3, SVBP, CCDC82, TARS3, ZNF404, PRRT2, CEP15, GS1-304P7.2,
FAN1, TBC1D3L, PARP6, RPL18P11, EPX, ZNF337, DNAI1, UBA3, LLNLF-187D8.1, CTC1, CD200, WASF3, CTC-523E23.10, AF196972.4, ASIC4, UNC13A, ADCY1, SPEM2, TFAMP1, MYT1, VN1R108P, GTF2IP4, ASTN1, ATCAY, HNRNPH3,
MMD, SPIN3, SH2D7, DCUN1D3, RD3, CCNG2, TRIM52, YTHDC1, CASC3, RUFY3, SMIM13, MAPT, GRM6, AC024937.4, SKP1P3, SRRM4, NIPAL2, MMD2, RP11-350D17.3, PRODH2, DGKD, SHF, CFDP1, RP4-595K12.2, GTF2I,
ZCCHC18, RP11-496H1.1, MPP4, PROK1, INS, ARID3B, ORMDL1, NKAPD1, TFCP2, CORO2B, PAPOLA, GDAP1L1, KMT5B, DYNC1I2, SEC61A2, HMGN2, ATL1, KMT2E, ANKZF1, CARMIL3, RSRC2, ADAM11, RTL5, MREG, RND2,
CDK5R1, RP11-521C10.1, ZNF491, GDPD3, SKA2, CBX1, ARK2C, TRPC7, SLC12A6, GPR62, NOVA2, ARB2A, GPBP1, NRCAM, AC090774.2, KCNH6, GPR84, ARL6, IQCF4P, RPL30P4, APBB3, RNASEH1P1, MEAF6, RP11-536C10.12, LMBR1L,
PAIP2, PRKACB, BACH2, MLLT11, GABBR1, SEPTIN6, RP11-8J23.1, PAK5, TUBA3GP, TMEM151B, YJEFN3, SLC25A14, RHOBTB1, SBK1, RALGPS1, MAP6, ZSWIM5, ZNF302, CRAMP1, ZBED5, MAS1LP1, TAPT1, TM2D3, ZNF512, PCBP4,
NPIPP1, DDX5, LYSMD1, NCAN, STMN4, MTERF4, CERKL, PRKAB2, ACVR1B, ZCCHC12, XKR7, RP11-20I20.1, AC006449.1, AC006449.2, RP11-344E13.1, IGSF9, ZFP1, ZNF83, PAN2, BRD7, MRPS17P9, DZIP3, RP11-219I21.1, OFD1, WAC
